Organism: Homo sapiens
Source: ENCORI (starBase), predicted sites supported by Argonaute CLIP-seq

Targets (1975):
YTHDF2, CCND2, ATP6V1C1, PDE4D, PSD3, BIRC6, PGM3, SIK1, KIF16B, PRNP, DDA1, RAB33B, PRKAB2, GMFB, DPF2, STK3, LRP12, CDS2, FBXO28, SOX4, AACS, SOCS3, MED6, CLSTN3, JADE1,
AC136475.9, PPP6R1, PTEN, SEPTIN11, PRCP, TCEA2, MAP3K14, NME7, ZC3HAV1L, PRR14L, ABCD3, HAT1, PARVA, FHIP2B, RPRD2, SEL1L, EXOC5, XTBD1, DIXDC1, CDS1, OLFM3, RABGAP1, TSNAX, MECP2, ZNF562,
TMEM9B, CD59, PHACTR2, SERTAD2, FAM241A, RBBP9, TMTC1, NIPSNAP1, GRIN2A, GCNT2, SERPINE1, AK4, RNF220, SEL1L3, CD22, DMRT3, CBX7, FYCO1, POLR3E, MAPK1IP1L, MPRIP, SLC2A1, UBE2D2, STAT5B, SH3BGRL,
STK35, CREB1, RBM17, GALNT1, QRICH1, MARCKS, SC5D, ATP6V1A, BTBD7, NRP2, CTCF, PANX1, TES, FOXRED2, UBL3, GAPVD1, DSN1, BMP6, GPRC5A, RPAIN, HNRNPF, RNF145, CELF2, SCML2, C2orf68,
ZBTB47, SYT16, TMEM45A, ZER1, B3GALNT2, ENC1, MET, COX7A2L, RPS4Y1, RBM25, ITGB3, PEX26, PRR5L, ADCY6, FRS2, SOCS5, SLC67A2, ATP6V1B2, ANKRD52, RB1CC1, FGF12, PPTC7, SPTBN1, ANKRD50, PPP1R12A,
WRN, HNRNPU, CRIM1, MTCL1, SOD2, GPCPD1, PCDHA6, DERL1, AL135905.2, VAMP3, CNOT6, CEP350, ATP11B, NCOA1, IL24, SERINC3, TANGO2, SLC4A7, GAREM1, TCF7L1, WNK1, MATN3, ATG4D, GFAP, PPP1R3C,
TOMM70, KLF4, SLC16A14, ABHD3, SRPK1, ZEB2, RRAGD, MAT2B, MEX3C, TMEM245, MAML1, KLF11, PCDHA13, SATB2, EIF4E2, ACVR1B, MRPS11, ARL13B, CHIC1, LRP8, MEF2D, BHLHE41, NECAB3, PHLDA3, USP14,
NTRK2, MB21D2, PABPC4L, SPHK2, RNF167, USP32, KIAA2013, PNKD, PLEC, ANTXR1, ZNF526, INSIG1, ADD3, ULK2, TACC1, RELCH, ANGEL2, CSRNP1, PIGK, CNOT7, ZNF587, IPO9, SLC44A1, MTMR6, ASB7,
PIGA, PHF13, IBA57, MICAL2, AGRN, DEK, DTNA, AP3S2, SPART, ATG16L1, YIPF5, CHERP, KIF13A, SPTSSB, JAKMIP1, ATXN1, CHMP3, RRM1, PRTG, E2F8, LONRF1, RRP15, SAMD4A, KIAA1217, SOS2,
DPYSL5, SLC12A2, LIF, DCAF7, ANKS6, MIGA1, ITGA6, SV2A, RAB21, PBK, CCP110, PCDHA3, ESYT1, ZCCHC24, MED21, ZNF738, SLC9A6, ARL8B, WNT7B, EPG5, LMO4, BEND3, EPHB4, FOXP2, CLTC,
ZMYM4, BCL2L11, PHF12, TEAD1, CYTL1, MRPL50, SNX3, IGF2, TPM2, STIMATE, MDM4, EPB41L4B, BMPR2, STAM2, CNIH4, SKIDA1, CS, GPATCH8, TANC2, USP24, ZKSCAN1, PPP1R9A, MDFIC, SNIP1, AK2,
STX3, ZNF12, WDFY1, SIX4, FZD6, UBE2W, PKNOX1, STX16, GPBP1, RALGPS1, RGMB, CBFB, MIER1, SRSF7, GLIPR1, SPRYD3, MBNL2, ARFGEF3, NACC2, RUSF1, MFAP3, MMGT1, ADNP, SASH1, PRUNE2,
LDLRAD3, PTGES3, EIF3E, ABL1, GDA, SLC60A2, KLHL3, TMEM138, RAPGEF2, HDLBP, HOXA3, SIRT5, JCAD, EPN2, EPHX4, PPM1A, ZNF25, NCOA4, NUAK1, TCF4, UBR1, SPOPL, LIN7C, VGLL3, TEK,
SPRED2, PRELID3B, SOCS6, GGA1, HBS1L, TSHZ1, FNBP1, MLEC, PHLPP2, CDK19, MCPH1, NUP50, NID1, KDM2A, CEP55, FASTK, FASTKD5, IGFBP5, TAB1, EIF5A2, GRHL2, UBE3B, PCDHA7, LYST, VAPB,
SF3B3, GSE1, NDUFA10, MYO9B, WWP1, TIAM1, CSF1, CCDC8, WBP4, HEG1, GNL3L, CANX, EDARADD, SERTAD3, CLCN3, CCDC47, PPP1R8, MAPK10, TM9SF3, FHIP2A, ZNF680, PFKFB3, CCNL1, KLLN, LTO1,
ADGRF5, CIT, THBD, CGN, NAA50, ADCY7, ADCY2, CYB561, H4C15, PPP1CC, ZNF367, TWF1, PTK2B, AFG3L2, PPP6R2, CAMTA1, ORC6, ATPAF1, CHST15, ZNF516, ZNF584, PNPLA6, HIP1, AFF1, KPNA1,
SGTB, NCKAP5, BCL9, CASK, WDR20, PSMA2, FBXO9, BAG5, MAP3K20, KCNAB2, COG3, CUL4B, RNF44, EXOSC6, SLC46A1, ZNF714, CCL20, FNIP1, FLNC, ARHGAP19, TBC1D8, CREB3L2, LBR, CCND1, AAK1,
CGAS, TGFBR2, PRRG4, RRAGC, POLR1F, RAB34, DDRGK1, ZFAND6, MAP1B, TCIM, ZNF280B, DENND10, EPHA4, NR2C2AP, SESN2, CRLS1, MAP3K21, LRIG1, MTMR10, AFTPH, PELI1, KLHL8, PPP2R5E, ILF3, SLC11A2,
C12orf76, INO80, DAAM2, ZNF81, NR3C2, FUT4, NT5C2, CSE1L, OTUD4, EPS15, MAPK14, POLE3, TMEM250, ERI1, AC004922.1, DOCK5, EPAS1, CMYA5, SEMA6D, KLF9, RAB8B, GABARAPL1, SLC30A7, S1PR1, NPEPL1,
PEDS1-UBE2V1, ZMAT3, CPEB2, ZKSCAN8, CLN6, CMTM4, MTSS1, ESR1, MMP3, TXLNG, NRP1, TGFBRAP1, MED12L, IRF8, TAF4, KPNA6, CERCAM, RAP2B, RIC8B, HNRNPUL1, NEDD9, MAML3, TGIF1, FANCA, MFN2,
GINM1, H4C14, RBMS1, ATP11A, EMC10, HLF, RAB18, OSBPL1A, DAG1, MAFF, TRAK2, NLK, GAP43, ARPC1A, LRRC41, CBX1, EIF4G2, TGFBR3, UBE2K, CCM2, EP300, TMEM167B, ARHGAP29, LNPEP, AMMECR1L,
MAPK6, GAK, FOXF2, OSBPL11, LRP6, ABHD5, SYBU, NACC1, CNOT6L, SMCR8, NFIA, NDFIP2, MTUS1, RAI2, FBLIM1, ZNF217, SETD7, AC068946.2, HECA, DLC1, PRKAR1A, PPP6R3, TRPS1, POLI, PJA2,
ADPRH, SNAPIN, MN1, NEXMIF, H6PD, GORASP2, RBM47, KCTD10, SMAD4, CCAR2, SLC7A5, PML, NAV3, AMPD3, CSNK1A1, PDCD10, CNPY3, FAM169A, VGLL4, TRAPPC10, SCD, CSK, VAPA, GRB10, ERBB3,
STC1, SPIN4, DNMBP, USP8, TMEM63B, ABHD10, NBEA, KLF10, CHUK, SACK1G, ATG101, LCLAT1, HOXB3, SLC7A11, LIMCH1, ZNF134, AEBP2, DNAAF9, AMOTL2, TUB, LIFR, SLC9A1, ERBIN, STK24, HABP4,
DHX40, ZCCHC3, MCRIP2, IRF1, RXRA, ZNF260, PRKX, CHRM2, SCN1B, AC132217.2, PITPNA, STIM2, NBEAL2, TRIM59, NR4A2, TPRG1L, JMY, TERF2, HIF1A, S1PR2, MAP4K3, SACM1L, KIAA1671, SDC4, ZNF800,
RNF103-CHMP3, MYT1L, ARFGEF1, STAT3, OTUB1, BRWD3, C2orf69, IL2RB, ASB1, KIF1B, QKI, TAOK1, CALD1, CC2D1A, PON2, HECTD3, SMURF2, PCDHA4, TRIOBP, CEMIP2, EDEM1, NFIC, LUC7L, EEIG1, PPP2R5A,
TAB2, SCARB2, AL035461.3, RNF38, TPCN1, JTB, UNC119B, NANP, RNPEPL1, GOLM2, ZDHHC7, PXYLP1, CBX6, IGF1, ZNF507, BABAM1, BET1, BTBD3, MEMO1, FAM168A, FTO, C2CD5, RAPH1, REEP1, FBN2,
SFMBT1, HSD17B11, TTYH3, PDGFRA, HCCS, ELMOD2, CLIP1, MBNL1, TMED7, ATP2B1, PGM2L1, EGR3, MYO5A, MID1, ADARB1, CERS6, KDM5B, RFX7, PFN1, SECISBP2L, RNF213, SMAD2, GADD45A, ONECUT2, SOWAHC,
CYP2U1, NDUFB2, FOSL2, UHMK1, TNFRSF10B, MED9, DESI2, PODXL, ENPP5, CYBC1, LZIC, EFR3A, DBN1, ZFAND5, AL049844.1, GGA2, MYCBP, SH3KBP1, EIF4A2, VPS37A, NIPA1, SEC63, IGF2BP1, UBE2D3, WDFY3,
CEP192, HYAL1, PDE1C, CADM4, TMF1, STAT2, H1-10, MACIR, ANXA7, ZNF521, FNDC3B, DYRK2, TSLIG3A, ZBTB4, ARPIN-AP3S2, PIP4P1, PEG3, NOL10, NKAPD1, API5, KLF7, SEH1L, ZNF417, PLCL2, HPCAL1,
ETNK1, OXR1, CDC27, XYLT2, YWHAB, BEX3, FBXL20, TNPO1, SEC16A, SAR1B, GNAQ, PLEKHB2, HMGCS1, IVNS1ABP, TENT5A, FYRD1, RAB1A, ROGDI, FLOT2, PPP3R1, FNDC3A, MAP3K1, LARS1, TRIM3, LTBP1,
EDIL3, DYNC1LI2, USP33, ID4, WASL, ERBB4, KPNA4, TFB1M, KHDRBS1, EIF2AK1, DDX3X, RAF1, TIMM23, TENT5B, RFWD3, CDC5L, ACSL1, EREG, ERCC4, BMP2K, BTG1, GATAD1, NPTX1, SNRPA, PRRT3,
OLFM1, GRSF1, ZBTB18, GPR137B, NPTN, CREBRF, MGRN1, GJA1, MLLT10, CD46, TMEM70, CASP8, PRLR, MECOM, ITPK1, NME4, FRK, MLYCD, ARHGEF12, ZFYVE26, ETV5, FSD1L, ARHGAP5, DNM1L, VMP1,
FRY, ATG5, E2F2, ZDHHC23, GOLGA8A, RASA1, ARHGAP1, DNAJB14, IFITM1, ZNF107, TBCEL, PYGO2, GALNT4, FOSL1, ANKRD12, NF1, FRZB, SRPX, SPTLC1, FAM219A, PDIK1L, PXDN, CACUL1, DICER1, MAP7,
RLIM, MTX3, RACGAP1, MPPED2, RC3H2, GTF2H1, YOD1, ATXN1L, KLHL42, NUDT8, HDAC7, SOCS1, BCAS1, MTCL2, TP53, C5, PEA15, NUAK2, RPL15, GPER1, NIPAL2, NUFIP2, CDK5RAP2, SGK1, RBCK1,
ZNF609, SHTN1, ZNF254, TIA1, HIPK3, RAB23, MBD2, TBL1XR1, GPAM, TXLNA, SLC24A3, MARK2, RNF19A, SLC38A2, PCDH10, ACSL3, ZNF180, RNF11, LRCH3, CDK2AP1, ZDHHC18, TMEM117, ANKRD13C, IL6ST, MRPL35,
PDZD11, BCL3, CEACAM1, ANKIB1, NRBP1, CDK5R1, BEND4, FKRP, RRM2B, RPS6KA5, TOR1B, RTN1, IMPA1, TOR1AIP2, FAM20B, BRD3OS, DIS3L2, CHD5, SAMTOR, TSPAN12, PHLDB2, EGLN3, DDX6, DKK3, DHDDS,
NUP58, HIF1AN, AC004997.1, FZD4, POLDIP3, MSMO1, CD34, MKRN1, SLC2A10, KLHL21, MAPK8, MRTFB, MGST1, KLF16, IL1RAP, ZNRF3, VSTM2A, STX6, CYSTM1, STARD13, TRIM2, RBM38, RREB1, ZNF148, PIKFYVE,
NRARP, CDV3, WRNIP1, CAB39, CCDC126, SEMA6B, CAMSAP2, ELL2, VCPIP1, PCDHA2, FBXO10, ZNF772, PDHA1, ZNF831, HHEX, CLCN5, CMPK1, FAM222B, ARFIP1, ZNF469, PPM1G, TRERF1, ZNF827, TK2, UBQLN1,
ARL6IP1, HDDC3, YIPF6, VMA21, DIPK2A, RHOJ, HOXD1, SLC49A4, DHX33, DIP2B, TBL1X, BTBD10, GTF2A1, SEPTIN7, PCDHA10, SLC6A6, AZIN1, STRN3, RC3H1, LIN54, FAM107B, ZCCHC14, FUT9, CLIC4, PAN3,
HOMER1, AFF3, MYNN, REEP3, VCF1, OCRL, PLSCR4, SUB1, CCDC6, MCC, DBF4, WBP2, DCPH1, TTC9, ALG2, TEX2, TXNIP, YES1, MEX3D, RPS6KA2, DCUN1D4, FBXO45, ADIPOR2, MGAT5, TENT5C,
MPZL1, TIPARP, TPP1, MFN1, FBXO8, EFNB2, PI4KA, PAICS, EP400, ANKRD28, SULF1, IL1R1, SDC1, FRAS1, TCF12, CNTFR, BAMBI, NUP54, RAB14, LCORL, FKBP4, DPP8, MALT1, PARD3, AC048338.1,
CARHSP1, CDK2AP2, POLD3, CLIP4, MLLT6, SAR1A, PHAF1, GOLGA7, ZIC5, NABP1, KLF3, CAPRIN2, KLHL15, AKAP1, SPTSSA, ASAP1, REST, YTHDF1, MAP3K9, ACADSB, RAB3GAP1, CENPN, ADAMTS9, KANSL3, VPS13D,
TSPYL2, PHLDA1, PLEKHF2, TSR1, ATMIN, SPRY4, SLC9A2, MIGA2, PRKACB, MAP2K1, SYPL1, SHE, RHEBL1, CNOT4, SMARCA2, S100PBP, SRPK2, RANBP6, DENND3, NEDD4L, KRIT1, ID2, ITGA4, TLCD5, TRIM37,
TLR7, AP1G1, PPP2R1B, GABPB2, PPP1R15B, SATB1, SLC2A4RG, MBNL3, DEF8, SESTD1, NR1D2, SLF2, LDLR, CDC50A, ZNF451, TNIP1, SH3BP4, FAM43A, SCAMP1, COMMD3-BMI1, CD164, HCFC2, RAB30, CYB5R4, CSF2RB,
LPIN1, FGFR3, INF2, RNF41, HNRNPUL2, BRWD1, KLF6, NUP35, LGALSL, ERLIN1, METTL14, ZSCAN25, ZMYND11, TOMM34, ARF6, BCAP29, ATG2B, MYBL1, CRY1, MED13L, ZNF618, PMEPA1, SOX12, GHITM, SUPT4H1,
PPARD, USP12, TOMM20, ANKRD34A, HPRT1, FBXW2, PCGF2, DDX17, MASTL, TTC17, PIK3R3, DYM, PPIL1, FBXL5, PPP2R5C, COQ10B, PCDHA12, AC010463.1, VPS26C, KBTBD8, EIF5, SLC39A10, TRIM4, LRRFIP1, TRIM65,
RASSF2, CCDC137, DENND4C, RAB5B, CASZ1, TOGARAM1, ARL8A, NOTCH2, ERAP1, SYNM, COL11A1, TSN, PROX1, CHD9, FRMD6, HELZ, RBMX, ABHD14B, ZMYM2, CDK18, PCDHA5, TRIM23, OTUD3, ARAP2, SMARCD2,
BRD10, DNAJC24, SETD5, TXNDC12, DEDD, ARPP19, IRX4, NPNT, TMBIM6, PRKAA1, DSEL, KLF13, VPS35, ZBTB10, KDM6A, VAMP2, ZBTB7B, LMLN, ACVR1, PDE4DIP, PKM, MPHOSPH9, CBY1, ATRN, EIF1AX,
EPC1, RPL7L1, TNRC6C, SEC61A1, CDK13, FURIN, TGM2, ACTN1, EPC2, DDHD1, DPYSL2, MAP2K4, LIN9, MYLIP, RHOB, ARHGAP35, ITSN1, C21orf91, CSRNP3, AK3, DHRS3, TM9SF4, ADGRL2, DMXL2, ZC3HAV1,
CAMK2D, PCDHA9, POU3F2, TNPO2, PALLD, GRK6, CAPRIN1, GDAP1, TSC22D1, G3BP2, NDEL1, DCP2, EPDR1, VAMP1, PRMT2, ITPR1, GLS, KLHL20, INHBB, RICTOR, GAD2, SPOCK1, MTF1, FOXO1, ARF3,
EPB41L1, CPPED1, DUSP7, NFATC2IP, TREX2, RBBP8, ZNF746, MINK1, DCUN1D1, IPO8, MAP3K2, STK26, CA13, ACO1, ITSN2, RFTN1, SLC25A32, AP2M1, CAP1, SLC38A1, DYNLL2, DUT, EMCN, NFIX, USP37,
PLXDC2, CASTOR1, RORA, NIN, UBN1, LUM, DHRS11, FICD, MTF2, RNMT, AAGAB, BCL9L, SACK1D, PARP1, FAS, PLAU, MED4, ANTXR2, PREPL, TMEM25, EEF2K, AGPAT3, LEMD3, PPP2R2A, GTPBP10,
ARMC8, PHF14, CYBRD1, HOXC8, SH3TC2, ZNF708, PTPRD, SNAP23, COMMD8, SERBP1, MREG, TBX19, HSPB8, GINS1, RIMOC1, ADSS2, ITPKB, MAP3K5, MXD1, CEBPG, PHF20, SKP1, DAAM1, HPCAL4, CDC42BPA,
CPA4, COG5, TENT2, CD200R1, PCGF5, POGZ, RTCA, LRIG3, ZNF70, PDRG1, SLMAP, ADRM1, KIF3A, GLE1, RPP14, SMOC1, TGFBI, FOXRED1, EFHD2, FZD8, HSPA2, PFN2, SLAIN1, SCAF11, RTL8B,
MS4A1, GALNT13, UBAP2L, USP48, ARHGAP12, ACOX3, PCDHA8, SLC1A2, DUS4L-BCAP29, MRPL17, LRP2, NUS1, HAUS7, GID8, DCAF8, TMEM170A, YY1, ZNF282, SMG1, RDH11, WDR1, SIK3, SLC35B4, ITGA2, SLC48A1,
CHD2, PELI2, TAF4B, LPGAT1, WDR44, PTPA, G0S2, EXOSC7, SLC25A29, CREBL2, IGSF3, HIPK1, SCN3B, ZNF721, CAST, PTPN4, FGF13, TMEM106B, DLG1, BROX, RERE, CD69, IGFBP3, CALM1, GET3,
STX12, ITGA1, PHC3, KCTD12, MFSD2A, PSMD9, CUL3, GADD45B, CELSR1, RAP1A, IBTK, FBL, AGPAT5, LPP, BBX, VPS37B, CLOCK, SPOP, ITGA11, KCNJ2, PRKAR2A, UFM1, LYSMD2, STOX2, SLC35F1,
SACS, ZNHIT6, TBC1D25, RAN, RGL1, SLC25A44, GCC2, PPARG, ABCE1, ASIC1, CIPC, ELOVL5, NCKAP1, ZNF567, CCSER2, ANKRD10, LAMC1, PRICKLE2, TET3, NFAT5, FN3KRP, E2F7, C2orf42, DIPK1A, PRC1,
ARID4B, SHANK2, AC004687.2, TRIM8, UBE2V1, PNRC1, SH3RF3, PAFAH1B2, HHIP, SLC2A13, KLHL28, CCNT2, DOCK10, STX16-NPEPL1, RFX1, THOP1, TIMP2, VCAN, ITCH, TMEM170B, WNT5A, CDC73, SZRD1, PGK1, SWSAP1,
DLG5, SLC25A12, KAT7, WBP1L, HECTD2, MOB1B, MTRR, TOM1L1, MRPL19, UNC45B, VEZT, NAP1L2, ARHGEF26, GIGYF1, SMIM14, BARD1, SYNPO2, CREB5, DOCK4, PRDM1, PDGFB, GIT2, TMEM151B, RAB2B, ATP6V0D1,
ZC3H13, PLAGL2, BCL7A, PGAP1, TNFRSF12A, RAB15, PDE4A, KHDC4, TMEM65, CCDC71L, AGO1, USP28, AFAP1L1, MFHAS1, OGG1, CCT6A, ETV3, BLCAP, ZNF518A, PCLAF, ZNF480, ZHX3, MCL1, SLC12A7, SH3D19,
GUCD1, PLCB1, ZBTB11, PIANP, HBP1, ARID1A, ZNF141, CIP2A, PCDHAC1, CCNA2, PIGS, GFPT1, SEMA4C, VPS13A, FOXP1, TNRC6B, STK4, NDFIP1, ZNF711, NUDT10, KLHDC2, CTDSPL2, FIRRM, ACTB, ZNF317,
NAA30, ZFPM2, MEF2A, GPM6A, AC010132.3, OTUD7B, ATP13A3, CEP120, KIAA1191, CCN2, CGGBP1, MFF, RASSF5, FAM114A1, ARF4, ENPP4, SEZ6, COX18, JUND, XPO4, SRSF2, EXOC7, C5orf24, GPT2, B4GALT6,
ST3GAL5, COPS2, SIVA1, ZFYVE9, ZNF678, ADAM23, ATRAID, ZNF621, DCUN1D3, IREB2, STC2, PANK3, LIPA, CUX1, ATXN7L1, IGF2R, FAM222A, F3, SUN1, NEMP2, ZFPM1, PPIG, PRDM6, TMEM47, FAT3,
MXD4, TMEM50B, LONRF3, TIMP1, TP53INP1, BAZ2A, MTAP, COL25A1, ATF2, ARHGAP24, CPEB3, ACSL4, PIK3CB, NAPEPLD, PTPN21, CAMSAP1, ZC3H14, GNPTAB, RSRC2, ELK3, ERP44, MMD, CMTR2, UBXN7, ADRB1,
STARD3, EML1, GATD1, SAMD8, SNX5, FAM53C, SUZ12, UBR7, PCDHAC2, DENND6A, LY75, DNAJB1, ZNF3, CRCP, PACS1, SMYD2, STK17B, ANXA4, FERMT2, NAGA, PEG10, ABHD17C, PHF3, CNR1, SPIRE1,
LSM12, MBD4, CARM1, SLC6A8, PHAX, USP13, NCKIPSD, DNAJA2, ATP2B2, SYN2, TGOLN2, AC012213.5, JARID2, CHAC1, TRPC3, MTMR4, EVI5L, GLCCI1, SBF2, DCBLD2, TOX4, CSNK2A1, ITGB5, SCAI, SACK1H,
SPATA2, RAPGEF6, MSI2, RNF111, CDKN1A, PCDH19, ATP6V0E1, B4GALT1, FXR1, NUDCD3, SKIL, SEC23B, HOXA5, MYCL, TMEM64, DLX1, DST, PHACTR4, MAPK1, ABCA1, FBLN2, ROR1, MAP4, CNEP1R1, DYNC1LI1,
ITGB8, SP1, AKAP11, ABRAXAS2, CDH13, HADHB, PKDCC, ZNF644, ST6GALNAC6, PLCXD2, NCBP2, WEE1, TNRC6A, SOX5, STMN3, ALDH1A3, KMT2C, BICD1, POC1B-GALNT4, EEA1, KBTBD6, GRK3, ACBD5, MAT2A, PTP4A1,
ZNF10, DOC2A, DDX46, FOXQ1, ATL2, FKBP15, SUCO, FEM1C, KIF13B, UNC93B1, PCMTD1, MTMR9, HNRNPLL, SORBS1, PSD, G3BP1, TSC1, CD93, SLC43A2, CAND1, FMR1, NRBF2, UBC, RPA2, TBK1,
SPAAR, R3HDM1, SAMD12, WDR47, SPTY2D1, ZFP91, ADCY9, HTD2, PDE4B, MID1IP1, BRK1, PITX1, INO80D, WNK3, RBFOX2, OTUD1, RASGEF1A, LONP2, ASAP2, ARIH2, LYVE1, UBN2, TMBIM1, MTMR1, SIN3B,
UBE2A, RIN2, CD55, CA8, ASB8, TANC1, INHBA, NAPB, MAGOHB, IP6K1, HIPK2, ASH1L, APPL1, ARMH4, TRIM14, NECAP1, PI15, FAM135A, TOM1L2, HIC1, AL157935.2, PLXNA4, CTSZ, CELF1, PDSS2,
CUL5, LIPG, AUH, SLC6A9, POLE4, ITGB4, SEPHS2, PTPN14, MEX3B, LCOR, ZNF264, SYT1, APMAP, PCDHA1, EDN1, KLF12, ZBTB20, AGFG1, KMT2A, ATP2C1, MED13, TRIM33, BTF3L4, TCEA1, STEAP2,
ITPRIPL2, SEC11A, IL17RD, PHTF2, DDX3Y, RAB5A, SMOC2, PIK3CA, IMPDH1, RASD1, ALG13, BCAT1, PSAP, PAFAH2, SNX17, ATG9A, TNFRSF19, NAV2, AC068831.6, NFIB, CAV2, HSPA8, SDE2, WDR33, SMCHD1,
RO60, ACBD3, PCDHA11, CASP2, SLC37A1, CXCL6, KIT, SNAP91, SCN1A, ATG14, TMEM203, RAP1B, STK38, PAFAH1B1, COMMD3, CPEB4, ROCK1, BNIP2, ALDH3A2, SON, UBE4A, IER3IP1, CPD, RTN4, CYLD,
IPMK, SCARA3, ROBO1, USP31, ARRDC3, KATNAL1, AL445685.3, TNFAIP3, HNRNPA1, POP7, SRSF6, CALM2, NF2, POLR2D, ZBTB14, SMAD5, CAMK2N1, FLCN, DAD1, SLCO1A2, ST3GAL1, GOLGA8B, LMTK2, HADHA, XRN2,
MAPRE3, PTPRG, DEPDC1, FAM8A1, ORC2, RAP2C, RCOR3, RBM20, MAP3K12, FOXJ3, EPB41L5, TM2D2, SOX6, PSEN1, B4GALT5, WDR45B, TMED10, VPS33A, CD47, KLHL11, C22orf39, YTHDF3, SESN3, ZFHX4, ARID5B,
EOGT, SIPA1L1, ELOA, SLC6A11, POGK, RMP64, SHCBP1, JAZF1, LDAF1, RETREG3, GATAD2B, CSNK1G1, PPARA, PATL1, COX10, THBS1, ZNF736, WAC, LRRC8B, ARK2C, APLN, SLC16A10, SPARC, PTAR1, TLCD4

microRNA: hsa-miR-19a-3p
